microRNA set: GO0035855 megakaryocyte development
Species: Mus musculus
Database: miEAA, miRWalk GO mature

microRNAs (16):
- mmu-miR-17-5p
- mmu-miR-221-3p
- mmu-miR-340-5p
- mmu-miR-126a-5p
- mmu-miR-1a-3p
- mmu-miR-222-3p
- mmu-miR-125b-5p
- mmu-miR-494-3p
- mmu-miR-146a-5p
- mmu-miR-149-5p
- mmu-miR-324-3p
- mmu-miR-126a-3p
- mmu-miR-124-3p
- mmu-miR-30e-5p
- mmu-miR-133a-3p
- mmu-miR-136-5p
